Herbaspirillum seropedicae SmR1: curated Gene Ontology annotations
Source: UniProt-GOA
Evidence codes: IMP mutant phenotype

positive regulation of gene expression (biological process, GO:0010628)
- fnr (Crp/Fnr family transcription regulator protein): involved in, IMP PMID:23996052

regulation of nitrogen utilization (biological process, GO:0006808)
- glnK (Nitrogen regulatory PII-like protein): involved in, IMP PMID:21223584
